Organism: Homo sapiens
Source: Harmonizome dataset DISEASES Text-mining Gene-Disease Association Evidence Scores
Set type: disease
Association: gene-disease associations from automated text-mining of biomedical literature
Measurement: association by text-mining

Genes (85):
- ACE (angiotensin I converting enzyme)
- SHF (Src homology 2 domain containing F)
- NPPB (natriuretic peptide B)
- NR3C2 (nuclear receptor subfamily 3 group C member 2)
- PDK4 (pyruvate dehydrogenase kinase 4)
- CRP (C-reactive protein)
- PDE5A (phosphodiesterase 5A)
- UCN (urocortin)
- CORIN (corin, serine peptidase)
- LCN2 (lipocalin 2)
- CST3 (cystatin C)
- BBS2 (Bardet-Biedl syndrome 2)
- NPPA (natriuretic peptide A)
- EFS (embryonal Fyn-associated substrate)
- SPSB1 (splA/ryanodine receptor domain and SOCS box containing 1)
- TRIP12 (thyroid hormone receptor interactor 12)
- FSTL1 (follistatin like 1)
- WASH7P (WASP family homolog 7, pseudogene)
- WASHC1 (WASH complex subunit 1)
- WASH6P (WASP family homolog 6, pseudogene)
- TTN (titin)
- CPB1 (carboxypeptidase B1)
- REN (renin)
- IRF7 (interferon regulatory factor 7)
- MMP2 (matrix metallopeptidase 2)
- TIMP1 (TIMP metallopeptidase inhibitor 1)
- SHD (Src homology 2 domain containing transforming protein D)
- KLHL17 (kelch like family member 17)
- OPN3 (opsin 3)
- ADRB1 (adrenoceptor beta 1)
- ADM (adrenomedullin)
- GDF15 (growth differentiation factor 15)
- CYP2D7 (cytochrome P450 family 2 subfamily D member 7 (gene/pseudogene))
- NRG1 (neuregulin 1)
- MEA1 (male-enhanced antigen 1)
- MIR22 (microRNA 22)
- CYP2D6 (cytochrome P450 family 2 subfamily D member 6 (gene/pseudogene))
- LGALS3 (galectin 3)
- ACAP3 (ArfGAP with coiled-coil, ankyrin repeat and PH domains 3)
- ABCB6 (ATP binding cassette subfamily B member 6 (LAN blood group))
- DDAH1 (dimethylarginine dimethylaminohydrolase 1)
- FGF23 (fibroblast growth factor 23)
- MMP9 (matrix metallopeptidase 9)
- ACE2 (angiotensin converting enzyme 2)
- DNAH8 (dynein axonemal heavy chain 8)
- MPO (myeloperoxidase)
- IL6 (interleukin 6)
- INTS11 (integrator complex subunit 11)
- TNF (tumor necrosis factor)
- CYP11B2 (cytochrome P450 family 11 subfamily B member 2)
- FGD1 (FYVE, RhoGEF and PH domain containing 1)
- MLX (MAX dimerization protein MLX)
- CMA1 (chymase 1)
- MMP1 (matrix metallopeptidase 1)
- NDUFS2 (NADH:ubiquinone oxidoreductase core subunit S2)
- TBK1 (TANK binding kinase 1)
- HSPA1B (heat shock protein family A (Hsp70) member 1B)
- HAVCR1 (hepatitis A virus cellular receptor 1)
- MME (membrane metalloendopeptidase)
- DAND5 (DAN domain BMP antagonist family member 5)
- MEGF6 (multiple EGF like domains 6)
- OR10K1 (olfactory receptor family 10 subfamily K member 1)
- EDN1 (endothelin 1)
- RYR2 (ryanodine receptor 2)
- HSPB7 (heat shock protein family B (small) member 7)
- SLC8A1 (solute carrier family 8 member A1)
- ALB (albumin)
- PLN (phospholamban)
- FKBP1A (FKBP prolyl isomerase 1A)
- AVP (arginine vasopressin)
- SELE (selectin E)
- AGT (angiotensinogen)
- FOXO3 (forkhead box O3)
- HAMP (hepcidin antimicrobial peptide)
- SERPIND1 (serpin family D member 1)
- BNIP3 (BCL2 interacting protein 3)
- CHKA (choline kinase alpha)
- PPIG (peptidylprolyl isomerase G)
- NOTCH1 (notch receptor 1)
- ATP2A2 (ATPase sarcoplasmic/endoplasmic reticulum Ca2+ transporting 2)
- ADIPOR2 (adiponectin receptor 2)
- SLC17A5 (solute carrier family 17 member 5)
- EDNRA (endothelin receptor type A)
- RETN (resistin)
- TNNT2 (troponin T2, cardiac type)

Gene list: systolic heart failure
